# MMV666079

Organism: Homo sapiens
Source: Probes & Drugs

Targets (6):
- KMT2A (lysine methyltransferase 2A): biochemical pActivity 4.55
- LMNA (lamin A/C): biochemical pActivity 4.95
- MAPK1 (mitogen-activated protein kinase 1): biochemical pActivity 4.45
- MAPT (microtubule associated protein tau): biochemical pActivity 4.75
- MEN1 (menin 1): biochemical pActivity 4.75
- POLB (DNA polymerase beta): biochemical pActivity 4.6
